microtubule nucleation
Homo sapiens, miEAA, miRPathDB GO Biological process mature

microRNAs (2):
- hsa-miR-212-3p
- hsa-miR-425-3p
